intestinal iron absorption
Mus musculus, Gene Ontology annotations

A process in which iron is taken up from the contents of the intestine.

Identifier: GO:0160179
Parent terms: is a intestinal absorption
Aspect: biological process
Evidence codes: IMP mutant phenotype

Genes annotated directly (1):
- Heph (hephaestin): involved in, IMP PMID:9988272
